Organism: Mus musculus
Source: Enrichr library Allen Brain Atlas
Set type: genes expressed above or below the brain average in a brain structure
Resource: http://www.brain-map.org/

Up-regulated or higher (301):
2510039O18Rik, Aanat, Aass, Adam32, Adam7, Adam9, Adamts5, Adap2, Adcy4, Adgre5, Afm, Agtr1a, Agtrap, Ak8, Alms1, Ankrd16, Ankrd33, Arpc1b, Arsi, Asb6, Aspg, Atg16l2, Atp1a4, B3galt5, Baz1a,
Bcl7b, Bdkrb2, Bpifb4, Btbd16, C11ORF70, C11ORF73, C14ORF39, C15ORF48, C16ORF54, C18ORF21, C5ORF47, C7ORF31, C9ORF171, C9ORF173, C9ORF89, Ca13, Cacna2d4, Capg, Caskin2, Cbx1, Ccdc121, Ccdc68, Ccdc82, Ccr5, Cd22,
Cd274, Cd38, Cdh3, Cdkn2aip, Cdx2, Cenpl, Cfap263, Cfd, Chic2, Chrna1, Chrne, Chrng, Cited1, Cldn17, Cmc1, Cnfn, Cpvl, Crlf2, CST9L, Ctsk, Cyp26b1, Cyp2r1, CYP4F8, Dcaf10, Ddit4,
Dmrt3, Dnase1, Dpys, Dusp28, E2f4, Eaf1, Ebf1, Eci2, Elmod2, Elovl2, Engase, Entpd3, Ephx3, Erbb2, Espnl, Evi2a, F2rl2, Faf1, Fam171a2, Fbln7, Fbn2, Fbxo24, Fbxo36, Fbxo46, Fbxo5,
Fndc7, Foxd1, Fut7, Fyttd1, Gabra2, Galnt6, Gas2, Gbx1, Gemin7, Gen1, Gfus, Ghrh, Gimap1-gimap5, Gk2, Gldn, Glod5, Glud1, Glyat, Gna13, Golt1a, Gp2, Gpr108, Gpr183, Gsc, Guca2a,
Gxylt1, H2aj, Hepacam, Hibch, Higd1a, HIST2H2BF, Hjv, Hmgcll1, Hmx1, Hormad2, Hoxa2, Hoxb2, Hoxb5, Hoxb6, Hoxc4, Hoxc6, Hsd17b1, Ikzf1, Ikzf4, Il17d, Il21r, Impdh1, Ing5, Ints2, Itgb1bp2,
Jakmip2, Kat2b, Kcnip1, Kcnq4, Kctd5, KIAA1919, Kirrel1, Klhl21, Krt81, Ldlrap1, Litaf, Lpcat2, Lsm1, Lyg1, Lyzl6, Mat1a, Mc4r, Cblif, Mmp25, Mos, Morc4, Mpz, Mrap2, N4bp2, Nat10,
Nat9, Nbeal2, Nectin4, Nfam1, Nfe2l2, Nkiras2, Nmu, Nod1, Nod2, Nr1h2, Nt5dc1, Nubp1, Oit3, Or51i2, Or6b1, Osgepl1, P2rx3, Paqr3, Pax8, Pcdhb2, Pdlim2, Pfkfb1, Pik3cg, Pkmyt1, Pla2g12a,
Plcd4, Pld5, Plin4, Poc5, Pold3, Polm, Pphln1, Ppwd1, Prkd1, Prox2, Ptgfr, Ptpn7, Ptrh1, Pwwp3a, Rab32, Rab38, Rabep2, Rarres1, Reep4, Rgs10, Rgsl1, Rhof, Rilp, Rin2, Rnase11,
Rnaseh2a, Rrh, Rtp1, Sall3, Samd4, Sart1, Scube3, Sema5b, Septin10, Septin14, SERPINB1, Sfmbt2, Sh2d4a, Shh, Shld2, Shroom2, Sirt6, Sit1, Slc11a2, Slc22a8, Slc25a30, Slc34a1, Slc36a4, Slc40a1, Slc44a1,
Slco1c1, Sned1, Spata22, Spata9, Spice1, Sspo, St6galnac1, Stat5a, Stil, Taf13, Taf1d, Tas1r3, Tbc1d2, Tbx20, Tc2n, Tcaf2, Thg1l, Tifa, Timm17a, Tlr7, Tmed6, Tmem171, Tmprss5, Tnni1, Tnni2,
Tns4, Tomm40, Trim29, Trmt2b, Troap, Tsc22d4, Txlng, Ubtd1, Ubxn7, Utp6, Vars2, Vwa5a, Wnt1, Xkr9, Zfp128, Zfp24, Zfp511, Zfp654, Zkscan2, Zmat1, ZNF384, ZNF438, ZNF559-ZNF177, ZNF729, ZNF764,
Zup1

Down-regulated or lower (300):
Mcrip1, Cnpy4, Ube2a, Ccdc28a, Gtf3c2, Nr2c2, Tigd2, Acer3, Snap29, Nhlh2, Herc1, Upf1, Ccdc117, Fhip2a, Mdm4, Eif4e2, Fgd5, Mrpl35, Gpat3, Kbtbd7, Gabra1, Pank1, Pmm2, Stk16, Rps3,
Ferry3, Nedd8, Fibin, Pik3c2g, Rpl11, Lyrm4, Rad54l, Dync2li1, Pik3c2a, Rnase9, Tef, Hey1, Vps11, Hsd17b10, Rab24, Inha, C12ORF10, Npepps, Wdr5, Atxn7l1, Eif2s1, Rps21, Fbxw11, ZNF644, Park7,
Tfam, Aldh6a1, Soat1, Dctn4, Tfcp2l1, Ptgs2, Elf1, Tusc3, Zfp410, Nin, Zhx1, Rnasek, Wdr48, Katnal1, Tmeff2, Camkk2, Bbs4, Vps26a, Phf13, Cd69, Phyh, Mlycd, Ndel1, Hsp90aa1, Klhl20,
Prr12, Kif23, Esco1, Dvl1, Antxr1, C7ORF43, Atp6v1f, Agr2, Lrrc10, Rc3h1, Fam110a, Rcor2, Cd63, Rpl31, Dgkg, Dcaf12, Ppp1r11, Use1, Syt9, Pip4k2b, Banp, St6gal2, Camsap2, Dym, Ftsj3,
Pcgf1, Mrpl50, ZNF565, Dctn3, Pdcd6, Slc39a10, T, C3ORF33, Ptprn2, Elfn2, Setx, Arcn1, Thsd1, Fermt2, Prox1, Armcx2, Ddx39a, Npas1, Tspan11, Cbx7, Nlk, Ablim3, Samd5, Amt, Poll,
Stx5a, Cpxm2, Nudc, Trpt1, Gpr142, Cotl1, Mttp, Tbc1d10c, Tmem183a, Cgref1, Spcs1, Rab1a, Dapk2, Arl2bp, Atad1, Baiap2, Mcm4, S1pr1, St6gal1, Ptpro, Tmed3, Ncoa3, Snx6, Sap30bp, Lin37,
Cby1, Ccnl1, Ndufs4, Pprc1, Eef1b2, Llgl2, Wrnip1, Wwp2, P4ha1, CYP4F22, Commd3, Mis12, St3gal4, Serac1, Sys1, Lrrc8d, Gmeb1, Btbd7, Adipoq, Acyp1, RSPH3, Ube2k, Ect2, Vti1b, Spats2,
Arhgap20, Mrps27, Selenow, Gamt, Eif5a, Unkl, Gps1, Rab11fip3, Churc1, Commd10, Cnot6l, Utp15, Il4, Slc16a13, Fmo1, Tpst1, Matn4, Sqle, Cxxc4, Tbc1d13, Grip1, Pomgnt1, Prr14, Fcgr2b, Lsm5,
Dolpp1, Fcf1, Pcbp4, Zfp207, Ergic1, Usp4, Tsnax, Ccnj, Nectin2, Nme7, Enox1, Tmbim6, Grn, Bbs9, Ctns, ZNF236, Dohh, Dcaf13, Tsga13, Pcdh1, Tmem201, Upb1, Dync1li1, Plin5, Egfl7,
Cyc1, Gramd1a, Tmco6, Erp44, Crhbp, Arid3b, Wdr26, Barx2, Pkm, Fem1b, Hbs1l, Ptges2, Crtc3, Dhx30, Senp2, Pik3ip1, Gigyf2, Mau2, Edem3, Slc25a27, Comt, Pgrmc2, Epcam, Gapvd1, KIAA1751,
Ivns1abp, Slc25a42, Csnk1e, Mcfd2, Senp6, Glt6d1, Rhbdl1, Nr2c1, ZNF25, Tubgcp3, St18, Xpc, Atg13, Syngr1, Lrrn3, Toe1, Ripk3, Col6a2, Ccdc97, Tgds, Tgfb1, Exosc7, Pa2g4, St6galnac5, Nrarp,
Anapc4, Sirt1, Cyb5r4, Rpap3, Rarg, Wdr74, Sema3c, Atp6v0d1, Sil1, Cpa3, Slc6a20b, Tpm3, Med27, Agr3, Mea1, Stat6, Xtbd1, Dnajc4, Kcnmb4, Zfp280d, Rtl6, Pm20d1, Avpr1a, Rchy1, Sdhc

Set: superficial stratum of r9Tr
